# ovarian disease

Organism: Homo sapiens
Source: Harmonizome dataset DISEASES Text-mining Gene-Disease Association Evidence Scores
Set type: disease
Association: gene-disease associations from automated text-mining of biomedical literature
Measurement: association by text-mining

Genes (510):
GNRH1, FSHR, FOXL2, AMH, GDF9, BMP15, FMR1, ZP3, NOBOX, SHBG, INS, PRL, FOXP2, FIGLA, SULT2A1, INHA, POF1B, GPR3, CYP19A1, ESR1, ZP1, GALT, STAR, ADAMTS19, ALB,
ESR2, IGF1, RHCG, LHX8, DIAPH2, NR5A1, DACH2, HSD3B1, ZP2, TRIM61, LHCGR, PHGDH, POMC, PGR, LEP, ZP4, AMFR, SOHLH1, FER1L6, LPCAT4, MXRA7, RFPL4A, H1-8, TRPC6, FST,
NANOS3, AR, STAG3, SOHLH2, TRH, PTEN, PAEP, FOXO3, BRSK1, INSR, DENND1A, DUSP29, PSMC3IP, NLRP5, KITLG, NXF5, TGFBR3, ADAMTS16, EIF4ENIF1, TRIM40, REN, SPOCK2, CD4, MEIG1, XPNPEP2,
MCM8, GFER, SYCE1, WFDC2, PGF, IGFBP1, IGFBP3, F5, PABPC5, ZBTB7C, VEGFA, SPO11, CLSTN2, GPHRB, GPHRA, SRY, RNF10, INHBB, AIRE, MSH4, DAZL, SULT1E1, EIF2B3, FLT1, ZFX,
CDH5, NUDT10, TOX2, TRIM36, GTSF1, GBGT1, SPIN1, C1GALT1, NANOS1, NXF3, BRCA2, QTMAN, HSD17B2, TP53, BRCA1, IGFBP2, PARD6B, GH1, PABPC4, AMHR2, OSR2, SERPINC1, TG, ACSL6, PGRMC1,
KDR, PZP, ARHGAP15, GPER1, LARS2, CGRRF1, MRPS22, UMODL1, PTBP3, CYP21A2, POLG, PROK1, NANOS2, HNF1B, ZFP36L2, C8G, POLR2G, AFF2, DNMT3L, SP6, UHRF2, SHOX, AKR1C3, CASP3, PCNA,
AKR1C1, CCND2, IL6, IKZF3, FNDC1, HS6ST2, HOXA10, HSD17B6, SERPINF2, SGMS2, AVP, DMRT1, HSD17B1P1, VWF, FBN3, CLDN5, SRD5A1, NR5A2, SERBP1, PSMC3, NGF, OTOA, USP9X, CPEB1, AMER1,
IGF2, SLC29A4, CYP17A1, ENHO, SOX9, BAX, CYCS, TNF, ANGPT2, DACT2, KAT2A, ZFY, EIF2B2, GALE, LHB, SEM1, PCMT1, TMOD3, NTN4, NPPA, F2, FNDC3B, PTER, NANOG, GHRL,
MN1, IL1B, HS6ST1, FOXE1, PCYT1A, DUSP12, RSPO1, CDH1, RMI2, TPO, HDX, NPAS4, SAMD9, S100A13, POU5F1B, COPB2, PNP, HAAO, KCNC3, CYP3A7, NR6A1, NDUFS1, IL2, EIF2B1, PLG,
CYP2B6, NXF2, NXF2B, MTOR, FASLG, IRX6, PROS1, SERPINA6, CCL14, PAPSS2, RARRES1, C3, ALPG, ALPP, ALPL, CDC5L, CRP, GOPC, ADAMTS1, EBAG9, THAP3, NPY, STRA8, BBS9, PMM2,
PCM1, AKT1, TGFB1, ANGPT1, CYP11A1, F3, DLX6, HSD11B1, RBBP8, EMILIN1, GALK1, IMMP2L, HLA-DRB1, ACP3, UBC, LARGE2, NRIP1, DCAF6, NMB, SLURP1, SERPINA7, CUTA, SET, FUT3, MAEA,
CD79A, PHB1, MKI67, ARID1A, WRN, STK11, SMUG1, IGLL1, TSPY1, UBB, TSPY10, TSPY3, UBR5, ST14, ANGPTL6, FANCF, RPS27A, AFP, TSN, UST, RENBP, SLK, IL19, FCER1G, AKR1D1,
CRIPTO, LAMA5, CALCA, GSTZ1, FSTL3, THY1, RASSF2, COL5A2, ADAM22, GATA4, GATA5, SLCO4A1, CYP2A13, COL4A2, TYMP, SPINT1, NR2F2, BGN, TEAD2, FANCD2, GYPC, RUNX3, SRRM2, AKR1C2, CRABP1,
ENO2, BMPR1B, CLOCK, UGP2, IMPA1, UGT2B7, ANG, RNF19B, BSG, NOG, CALB2, DSPP, KISS1R, PLOD2, GDF3, SLC32A1, IRX3, MLANA, CRTC2, CDC42, VMP1, HLA-E, ANKRD11, FABP9, TSHB,
LAMC1, DYRK1A, CNN1, RHEB, LY96, DMBT1, KNL1, H2AC20, H2AC19, H2AC18, ALDH7A1, FGFR3, POU2F1, AGO2, TTC34, UBA52, RB1CC1, MAP4K4, LIN7A, SPATA21, CDIPT, CLDN6, FGFR1, CA12, YBX2,
CD68, TAGLN2, POU5F1, GJA1, TP63, TFPI, MSH5, CYTL1, FGFR2, EIF2B5, HMX1, TMEM245, GALP, PLEKHG5, PPP1R12A, DDX20, RARRES2, SULT1A1, THADA, FOLR1, H6PD, GNRHR, FSHB, ARSH, IGF2R,
NCOA2, CITED2, ALDH1A2, MGST1, NR0B1, DFFA, ST8SIA2, INHBA, IL4, HSD17B3, LPAR2, DRD3, FGF1, COG2, SRD5A2, BMP5, ADRA1B, MTHFR, CXCL8, DDC, ATM, PLCB1, KRT7, SULT2B1, FMN1,
MNX1, INSIG2, IL22, AFM, LRP4, CSH1, PIAS1, NRAS, ZNF436, RPS6, MST1, HSD17B4, TRIM25, EPHX1, GGN, CDKN2A, UCN, NCOR1, SERPINE1, ZEB2, THEM5, HRH2, CSH2, DAZ1, HIF3A,
HEXA, WNT3, MRPL49, ACE, MIR133B, CYP2A6, CYP1A1, TERT, WT1, DCPS, NDUFS7, KRAS, CYP2C19, GH2, CACNA1F, GAL, NTRK2, PDPK1, MLX, AXL, B3GAT2, COL4A6, HDAC5, HHIP, DHH,
ENAM, APOLD1, GCLM, ENO1, LIG3, YES1, DRD2, DAZ2, FBLN1, PCSK1, DLX5, CTSC, CXCL2, NRF1, AKT2, GET4, HSD17B1, TAGLN, BCKDHB, SKP2, CTSS, ABO, ACACA, SOX3, GP2,
PRLR, HSPE1, SHANK3, MAPK3, GREM1, HSP90AB1, MUC1, HRAS, MBTPS1, SLC17A6
